Organism: Schizosaccharomyces pombe
Source: PomBase single-locus phenotype annotations

Genes whose perturbation gives this phenotype (1):
- sme2 (ncRNA): sme2-m (nucleotide_mutation, Null, microscopy) PMID:24920274; sme2-DSRless (nucleotide_mutation, Not assayed or wild type, microscopy) PMID:24920274

Phenotype: abolished protein localization to nuclear exosome focus at sme2 locus
A cell phenotype observed in the vegetative growth phase of the life cycle in which the localization of a protein to the nuclear exosome focus at the sme2 locus does not occur. Other nuclear exosome foci may form normally.
Identifier: FYPO:0007496
Synonyms: abolished protein localisation to nuclear exosome focus at sme2 locus; abolished protein localization to Mmi1 nuclear focus at sme2 locus; abolished protein localization to nuclear exosome focus at sme2 locus during vegetative growth
Parent terms: is a abolished protein localization to nuclear exosome focus
